Hypospadias
Homo sapiens, Harmonizome dataset DisGeNET Gene-Disease Associations

A physical disorder characterized by an abnormally placed urethral opening on the underside of the penis or on the perineum. (Human Disease Ontology, DOID_10892)

Link: https://www.disgenet.org/browser/0/1/0/C0848558
Set type: disease
Association: gene-disease associations curated from genetic association studies
Measurement: genetic association by data aggregation from genome-wide association and other genetic association studies

Genes (360):
SAMD9, FANCF, PIK3CD, GSTT1, KIAA0586, JUNB, SMC3, EHMT1, FANCE, ERMARD, PQBP1, POLE, PRDM16, NSD1, FAT4, GABPA, ZMYM3, CDT1, ELN, ZFY, PEX19, TBX22, RLIM, HUWE1, AKT1,
PCNT, DKC1, ARX, NOTCH2, HOXD13, POLR3A, DLL3, TGFBR1, GATA4, ORC1, LETM1, CYP27B1, SETBP1, KIF7, STAT3, ATRX, UBE2T, RREB1, MTHFR, BMP7, FGFR2, HOXA3, UBA1, CUL7, HCCS,
EVC2, KLHL40, CDC6, PIK3CA, HSD17B13, PEX3, COMT, DENND2B, ATPAF2, TAX1BP1, RPL35A, OGT, MAPRE2, CREBBP, ADK, LFNG, GMNN, WNT7A, FKBP4, PDGFRA, RAC1, DVL1, PEX11B, CYP11A1, NAA10,
AMH, TFAP2A, SMAD4, STAR, ARTN, FBXL4, GREM1, CTBP1, ARVCF, RIPPLY2, UBR1, ZFHX3, ABL1, FANCD2, FLAD1, FANCC, FANCG, BRAF, DHDDS, PTK2B, VAMP7, PEX5, TUBB, GP1BB, SCARB1,
DHRS11, BRCA1, IRX6, HDAC8, ORC4, PROK2, GSTM1, SOD1, RAD51C, JMJD1C, ZEB2, MID1, NSD2, ARCN1, HBA1, ATR, EDIL3, KDM6A, CYB5A, PIK3CG, FGF8, CUL4B, FRAS1, HIRA, SUFU,
SF1, FREM2, DNAH6, FANCM, KCNAB2, SIN3A, DMD, PEX1, ESCO2, MCTP2, KLF6, CYP19A1, MED12, CDCA7, FANCI, GLI1, SRD5A2, EEFSEC, PIK3CB, ATF3, TMEM94, PHACTR2, FOXC1, MAFB, RAD51,
FOSB, HHIP, NHS, SLX4, RAP1B, KCNMA1, EP300, COG1, SEC24C, ERCC4, DACT1, SETD2, B9D2, TGFB1, CD44, AHR, ESR2, NKX2-1, OBSL1, UROD, FGFR1, LMNA, SSR4, WNT5A, BRCA2,
IGF2, ORC6, HSD17B3, POR, ACTA1, PEX16, FLNA, TPPP, HOXA4, COX7B, CCDC22, PEX10, B3GLCT, DGKK, LHCGR, EVC, WT1, MECP2, SMC1A, AFP, MYH11, CDH11, AGRP, RSPO1, APC2,
EFNB1, SOX9, FOS, NDUFB11, GLI3, RAD21, MKKS, COLEC10, MAP3K1, HNF4A, SKI, FANCA, EIF2AK3, NFE2L2, DNAJC19, DMRT3, CPLX1, WDR35, HES7, DCHS1, CYP17A1, RNF128, WNT4, DOCK11, HSD17B7,
NIPBL, GPC4, HNF1B, MYBPH, CDC45, CCDC8, MAD2L2, PIP, LAMA5, MTOR, FGFRL1, JUN, COL3A1, MMP11, NSUN2, CSPP1, PLA2G15, RPL10, HSD3B2, WTAP, RTTN, ARSD, SOX2, PEX13, JUND,
CYP21A2, RFWD3, CHPT1, PITX2, NELFA, GRIP1, NEB, TTC8, FLG, SHH, ZMPSTE24, MAPK9, EFNB2, CHRNG, HBA2, INSL3, CCDC59, MED25, SMS, EMX2, PEX14, PEX2, TGFBR2, KRAS, CD207,
PIEZO2, WTIP, PEX12, PALB2, MYMK, SRD5A1, PAX6, CYP1A1, MESP2, DKK1, PEX6, BCOR, ESR1, DHH, KLHL41, ALG12, XRCC2, MNX1, AR, PRKAR1A, MAMLD1, WWOX, IRF6, CDKN1C, TP63,
CYP2B6, FIG4, MAPK8, SPECC1L, GATAD2B, WASHC5, ARID1B, KMT2A, BUB1B, DVL3, RAP1A, RERE, GABRD, HYLS1, PTDSS1, BNC2, EXOC3, NR0B1, NR5A1, UFD1, TMEM70, SIX6, KDM5B, GPC3, LMOD3,
BRIP1, PSPH, KIFBP, MTM1, ZFPM2, HOXA13, KMT2D, SALL1, SETD5, ARNT2, FZD2, DYNC2LI1, RBBP8, CILK1, FANCB, SRY, LIG4, EYA1, UBE2A, RAF1, FGF10, CDC42, FANCL, CYP1B1, DHCR7,
HOXB6, VAC14, PDE4D, PTPN11, PIGN, CHD7, TBX1, TAPT1, HAAO, PEX26
